Organism: Mus musculus
Source: Gene Ontology annotations
Aspect: biological process
Evidence codes: IEP expression pattern

Genes annotated directly (1):
- Phox2b (paired-like homeobox 2b): involved in, IEP PMID:9374403

GO term: medullary reticular formation development
The process whose specific outcome is the progression of the medullary reticular formation over time, from its formation to the mature structure. The medullary reticular formation is a series of brain nuclei located in the medulla oblongata.
Identifier: GO:0021723
Parent terms: is a animal gross anatomical part developmental process; part of medulla oblongata development
